GO term: acetyl-CoA C-acyltransferase activity
Species: Arabidopsis thaliana
Database: Gene Ontology annotations
Description: Catalysis of the reaction: acyl-CoA + acetyl-CoA = CoA + 3-oxoacyl-CoA.
Identifier: GO:0003988
Synonyms: 2-keto-acyl thiolase activity; 3-ketoacyl coenzyme A thiolase activity; 3-ketoacyl-CoA thiolase activity; 3-ketothiolase activity; acetoacetyl-CoA beta-ketothiolase activity; acetyl-CoA acyltransferase activity
Parent terms: is a acyltransferase activity, transferring groups other than amino-acyl groups
Child terms with annotated genes: acetyl-CoA C-acetyltransferase activity (3)
Aspect: molecular function
Evidence codes: IBA biological aspect of ancestor; IDA direct assay; IEA electronic annotation; IMP mutant phenotype; ISS sequence or structural similarity

Genes annotated directly (3):
- PKT3 (peroxisomal 3-ketoacyl-CoA thiolase 3): enables, IDA PMID:11696182; IMP PMID:11696182; IEA; IBA; 1 more
- PKT4 (peroxisomal 3-ketoacyl-CoA thiolase 4): enables, IEA; IBA
- KAT5 (peroxisomal 3-keto-acyl-CoA thiolase 2): enables, IEA; IBA

Further genes annotated to more specific terms (3):
- ACAT2 (acetoacetyl-CoA thiolase 2)
- AACT1
- AT2G32520 (alpha/beta-Hydrolases superfamily protein)
